# Autonomic Nervous System Diseases

Organism: Homo sapiens
Source: Harmonizome dataset HuGE Navigator Gene-Phenotype Associations
Set type: phenotype
Association: gene-phenotype associations by automated GWAS curation
Measurement: genetic association by text-mining

Genes (15):
- HLA-B (major histocompatibility complex, class I, B)
- DBH (dopamine beta-hydroxylase)
- LRRK2 (leucine rich repeat kinase 2)
- RGS2 (regulator of G protein signaling 2)
- OTP (orthopedia homeobox)
- HLA-DRB1 (major histocompatibility complex, class II, DR beta 1)
- AHR (aryl hydrocarbon receptor)
- GNAS (GNAS complex locus)
- HLA-A (major histocompatibility complex, class I, A)
- HTR1A (5-hydroxytryptamine receptor 1A)
- PHOX2B (paired like homeobox 2B)
- GCLC (glutamate-cysteine ligase catalytic subunit)
- ADCYAP1 (adenylate cyclase activating polypeptide 1)
- GNB3 (G protein subunit beta 3)
- HLA-DQB1 (major histocompatibility complex, class II, DQ beta 1)
